Transcription factor: ZBTB9 (zinc finger and BTB domain containing 9)
Species: Homo sapiens
Database: ChEA3 tissue library, cervix
Content: genes co-expressed with the factor in samples of this tissue

Co-expressed genes (300):
ZCCHC3, CHCHD6, BRMS1, LSM2, CDC20, ADISSP, DAXX, CFAP184, FBL, RP5-1028K7.3, BCS1L, MRPL11, YKT6, SURF2, RP11-474G23.1, TIMM22, RPUSD2, AP1S1, NXT1, NELFE, KCTD5, DDX28, TMEM203, IDH3B, TRAPPC1,
FKBPL, ELOF1, ULBP3, PPP4C, STRAP, CFL1, THAP4, TFG, PPP1R8, PSME3, HDGF, LRRC59, TMEM11, YTHDF1, WDR53, THAP11, ARF5, POLE3, MRPS7, ACOT7, PORCN, AIP, MANBAL, NABP2, RP11-343C2.11,
ATP5MF-PTCD1, FTSJ3, PRELID1, TOMM22, TOMM34, GPATCH3, PEF1, TFPT, RPIA, SYCE2, POLR2C, NDUFA8, CLTA, NUDC, MRPS12, METTL13, ST20-MTHFS, RHOC, ERAL1, ZNF689, VPS25, PPP1CA, SMARCD1, SMYD5, TUBA4A,
UBTD1, RPS11, BLOC1S4, NPM3, PCBD1, SF3B4, PSMC5, CLTB, CDC20P1, PA2G4, BUD13, TMEM177, HMCES, RING1, ITPA, PFN1, DEDD, PHB1, PPP2R5D, LIPT2, DOLPP1, EIF5A, CDCA8, TUSC2, DLL3,
MRPL2, SZRD1, PEX39, ZNF212, RNF167, STOML2, MRPL28, PFDN6, RP11-321N4.5, MRPL54, RRAS, COA4, MEA1, PRDX5, PEX14, SNRPB, DCTD, JPT2, MRPS18A, DCTPP1, RAB7A, SNRNP25, BYSL, RP11-550F7.1, ATF5,
PRPF4, JPT1, ZNF581, NME1, SPATC1L, MSL3B, PPP1R11, MRPL49, GINS3, SPR, SSRP1, TAGLN2, UBE2M, SRP68, VCF1, SPATA2, WBP11, ERI3, TBCC, FIZ1, DOLK, ELP5, CDK2AP2, CAPNS1, PAGR1,
MRPL10, MIEF1, PIERCE1, NCBP2AS2, BCL2L12, NUCLEOLIN, SENP3, LRRC42, CENPS, CCT7, NMT1, NDUFB10, SLC61A1, ACTRT3, RRAGA, SNRPC, TMCC2, TFDP1, BCL7B, ZNF777, NOC4L, SF3A1, HNRNPF, CCNB3, THAP10,
CDIP1, AHSA1, IMP4, HSPBP1, AGPAT1, PDRG1, COMMD7, AP2M1, EID2, BBLN, TSLIG3A, XKR8, AVEN, DCLRE1B, EMC6, IFI27L1, MRPL37, ZSCAN21, MRPL43, MUL1, EIF2S2, RP11-641D5.1, SWI5, MRPL15, DLAT,
EIF3I, TUBB4B, SGTA, APEX1, FAM32A, ELOVL1, PARL, UBL7, POLR2E, COX5A, FNTB, PRADC1, MLF2, CHTF8, PRMT1, RAB35, SAMD10, COPS7A, JOSD2, ZNF416, POMGNT2, COPS6, LYPLA2, YWHAH, PDAP1,
PHF5A, S100A13, CPTP, AATF, HNRNPA0, CCDC124, LAMTOR1, TOX2, PRMT5, MDH2, CDK5, MRGBP, GAR1, SLC35A4, EIF4EBP1, C19orf53, PSMB5, RPS2P55, ARF1, S100A16, POLR1G, SLBP, PREP, PIMREG, TSR2,
ZNF784, SAE1, SRM, ECSIT, TMEM185B, ROMO1, U2AF2, UQCC4, LHX6, UBL4A, PHF23, NUFIP1, TXNDC12, GET3, ALKBH1, STX5, ENOPH1, MRM2, GOT2, CMC4, POP7, SHC1, PPM1J, ROM1, BRME1,
TUBB, CTD-3074O7.11, BCAT2, DMAC1, APH1A, VPS72, BANF1, CSTF2, KLK14, WBP1LP2, RHOD, DBIL5P, DNAL4, CCDC86, PROSER1, GTF2F1, SF3B2, PDCD5, MARVELD1, MRPS26, CPLANE2, RPL11, PPIL1, CHCHD4, CANT1
